chromosome 16p11.2 deletion syndrome, 593-kb
Homo sapiens, Alliance of Genome Resources disease annotations

A chromosomal deletion syndrome characterized by language delay and mild intellectual disability that has material basis in partial deletion of a contiguous 593-kb region of chromosome 16p11.2 (chr16:29.5-30.1 Mb).

Identifier: DOID:0070515
Synonyms: 16p11.2 deletion syndrome; Proximal 16p11.2 microdeletion syndrome
Parent terms: is a chromosomal deletion syndrome; is a intellectual disability; is a autistic disorder
Evidence codes: IEA electronic annotation

Associated genes (35):
- ALDOA (aldolase, fructose-bisphosphate A): implicated via orthology, IEA based on Aldo (Dme)
- ALDOB (aldolase, fructose-bisphosphate B): implicated via orthology, IEA based on Aldo (Dme)
- ALDOC (aldolase, fructose-bisphosphate C): implicated via orthology, IEA based on Aldo (Dme)
- ASPH (aspartate beta-hydroxylase): implicated via orthology, IEA based on Asph (Dme)
- ATXN2 (ataxin 2): implicated via orthology, IEA based on Atx2 (Dme)
- ATXN2L (ataxin 2 like): implicated via orthology, IEA based on Atx2 (Dme)
- CDIPT (CDP-diacylglycerol--inositol 3-phosphatidyltransferase): implicated via orthology, IEA based on Pis (Dme)
- CORO1A (coronin 1A): implicated via orthology, IEA based on coro (Dme)
- CORO1B (coronin 1B): implicated via orthology, IEA based on coro (Dme)
- CORO1C (coronin 1C): implicated via orthology, IEA based on coro (Dme)
- CORO6 (coronin 6): implicated via orthology, IEA based on coro (Dme)
- DOC2A (double C2 domain alpha): implicated via orthology, IEA based on Rph (Dme)
- DOC2B (double C2 domain beta): implicated via orthology, IEA based on Rph (Dme)
- KCTD10 (potassium channel tetramerization domain containing 10): implicated via orthology, IEA based on CG10465 (Dme)
- KCTD13 (potassium channel tetramerization domain containing 13): implicated via orthology, IEA based on CG10465 (Dme)
- KIF3B (kinesin family member 3B): implicated via orthology, IEA based on Klp68D (Dme)
- KIF3C (kinesin family member 3C): implicated via orthology, IEA based on Klp68D (Dme)
- MAPK1 (mitogen-activated protein kinase 1): implicated via orthology, IEA based on rl (Dme)
- MAPK3 (mitogen-activated protein kinase 3): implicated via orthology, IEA based on rl (Dme)
- PAGR1 (PAXIP1 associated glutamate rich protein 1): implicated via orthology, IEA based on Pa1 (Dme)
- PPP4C (protein phosphatase 4 catalytic subunit): implicated via orthology, IEA based on Pp4-19C (Dme)
- RPH3A (rabphilin 3A): implicated via orthology, IEA based on Rph (Dme)
- RPH3AL (rabphilin 3A like (without C2 domains)): implicated via orthology, IEA based on Rph (Dme)
- TAOK1 (TAO kinase 1): implicated via orthology, IEA based on Tao (Dme)
- TAOK2 (TAO kinase 2): implicated via orthology, IEA based on Tao (Dme)
- TAOK3 (TAO kinase 3): implicated via orthology, IEA based on Tao (Dme)
- TBX6 (T-box transcription factor 6): implicated via orthology, IEA based on Doc3 (Dme)
- TLCD3A (TLC domain containing 3A): implicated via orthology, IEA based on CG17841 (Dme)
- TLCD3B (TLC domain containing 3B): implicated via orthology, IEA based on CG17841 (Dme)
- TNFAIP1 (TNF alpha induced protein 1): implicated via orthology, IEA based on CG10465 (Dme)
- TUFM (Tu translation elongation factor, mitochondrial): implicated via orthology, IEA based on mEFTu1 (Dme)
- YPEL1 (yippee like 1): implicated via orthology, IEA based on Ypel (Dme)
- YPEL2 (yippee like 2): implicated via orthology, IEA based on Ypel (Dme)
- YPEL3 (yippee like 3): implicated via orthology, IEA based on Ypel (Dme)
- YPEL4 (yippee like 4): implicated via orthology, IEA based on Ypel (Dme)
